Irf8 (interferon regulatory factor 8) (part 2 of 4)
Mus musculus, TFLink, small- and large-scale evidence

Targets, continued:
Efcab6, Efcab7, Efcab8, Efcab9, Efhb, Efhd2, Efl1, Efna1, Efna4, Efnb1, Efnb2, Efr3a, Efr3b, Eftud2, Egf, Egfl7, Egfl8, Egflam, Egfr, Egln1, Egln2, Egr1, Egr2, Egr3, Egr4,
Ehbp1, Ehbp1l1, Ehd1, Ehd3, Ehd4, Ehf, Ehmt1, Ehmt2, Ei24, Eid1, Eid2b, Eif1, Eif1ad, Eif1b, Eif2a, Eif2ak1, Eif2ak2, Eif2ak3, Eif2ak4, Eif2b1, Eif2b2, Eif2b3, Eif2b4, Eif2b5, Eif2d,
Eif2s1, Eif2s2, Eif2s3x, Eif2s3y, Eif3a, Eif3b, Eif3c, Eif3d, Eif3e, Eif3f, Eif3g, Eif3h, Eif3i, Eif3j1, Eif3k, Eif3l, Eif3m, Eif4a1, Eif4a2, Eif4a3, Eif4b, Eif4e, Eif4e2, Eif4e3, Eif4ebp1,
Eif4ebp2, Eif4enif1, Eif4g1, Eif4g2, Eif4g3, Eif4h, Eif5, Eif5a, Eif5a2, Eif5b, Eif6, Eipr1, Elac1, Elac2, Elane, Elapor2, Elavl1, Elavl2, Elavl3, Elf1, Elf2, Elf3, Elf4, Elf5, Elk1,
Elk3, Elk4, Ell, Ell2, Ell3, Elmo1, Elmo2, Elmod1, Elmod2, Elmod3, Eln, Eloa, Elob, Elobl, Eloc, Elof1, Elovl1, Elovl5, Elovl6, Elovl7, Elp1, Elp2, Elp3, Elp4, Elp5,
Elp6, Emc1, Emc10, Emc3, Emc4, Emc6, Emc7, Emc8, Emc9, Emd, Eme1, Eme2, Emg1, Emilin1, Emilin2, Eml1, Eml2, Eml3, Eml4, Eml6, Emp1, Emp3, Emsy, En2, Enah,
Enc1, Endod1, Endog, Endou, Endov, Engase, Enho, Enkd1, Enkur, Eno1, Eno2, Eno3, Eno4, Enoph1, Enox2, Enpep, Enpp1, Enpp4, Ensa, Enthd1, Entpd1, Entpd5, Entpd6, Entpd7, Entr1,
Entrep2, Entrep3, Eny2, Eogt, Eomes, Ep300, Ep400, Epb41, Epb41l1, Epb41l2, Epb41l4b, Epb41l5, Epb42, Epc1, Epc2, Epcam, Epg5, Epha1, Epha10, Epha2, Epha4, Epha7, Ephb2, Ephb3, Ephb4,
Ephb6, Ephx1, Ephx2, Epm2a, Epm2aip1, Epn1, Epo, Epop, Eprs1, Eps15, Eps15l1, Eps8, Eps8l3, Epsti1, Epyc, Eral1, Erap1, Erbb2, Erbb3, Erbb4, Erbin, Erc1, Ercc1, Ercc2, Ercc3,
Ercc4, Ercc5, Ercc6, Ercc6l, Ercc6l2, Ercc8, Erg28, Ergic1, Ergic2, Ergic3, Erh, Eri1, Eri2, Eri3, Erich1, Erich3, Erich4, Erlec1, Erlin1, Erlin2, Erln, Ermap, Ermp1, Ern1, Ero1a,
Ero1b, Erp27, Erp29, Erp44, Errfi1, Esco1, Esco2, Esd, Esf1, Esp3, Espl1, Espn, Esr1, Esrp2, Esrra, Ess2, Esyt1, Esyt2, Esyt3, Etaa1, Etf1, Etfa, Etfb, Etfbkmt, Etfdh,
Etfrf1, Etl4, Etnk1, Ets1, Ets2, Etv1, Etv3, Etv4, Etv5, Etv6, Evc, Evi2a, Evi2b, Evi5, Evi5l, Evl, Evx2, Ewsr1, Exd1, Exd2, Exo1, Exo5, Exoc1, Exoc2, Exoc3,
Exoc3l4, Exoc4, Exoc5, Exoc6, Exoc6b, Exoc7, Exog, Exosc1, Exosc10, Exosc3, Exosc4, Exosc5, Exosc7, Exosc8, Exosc9, Ext1, Ext2, Extl1, Extl2, Extl3, Eya1, Eya2, Eya3, Ezh1, Ezh2,
Ezr, F10, F11r, F13a1, F2r, F2rl2, F2rl3, F3, F8, F830016B08Rik, F8a, F930015N05Rik, F930017D23Rik, Fa2h, Faah, Faap100, Faap20, Faap24, Fabp12, Fabp3, Fabp4, Fabp5, Fabp9, Fadd, Fads1,
Fads2, Fads3, Faf1, Faf2, Fahd1, Fahd2a, Faim, Fam107b, Fam110a, Fam110b, Fam110d, Fam111a, Fam114a1, Fam114a2, Fam117a, Fam117b, Fam120a, Fam120b, Fam131a, Fam131b, Fam133b, Fam135a, Fam13b, Fam149a, Fam149b,
Fam151b, Fam161a, Fam161b, Fam162a, Fam162b, Fam167b, Fam168a, Fam168b, Fam169a, Fam169b, Fam171a1, Fam171a2, Fam171b, Fam174a, Fam174c, Fam178b, Fam184a, Fam185a, Fam187b, Fam193a, Fam193b, Fam204a, Fam20a, Fam20b, Fam20c,
Fam216a, Fam217b, Fam219a, Fam219b, Fam220a, Fam221a, Fam221b, Fam222a, Fam222b, Fam227a, Fam227b, Fam228b, Fam229b, Fam234a, Fam234b, Fam32a, Fam3a, Fam3c, Fam43a, Fam47e, Fam50a, Fam53a, Fam53b, Fam53c, Fam72a,
Fam76a, Fam76b, Fam78a, Fam89b, Fam8a1, Fam90a1b, Fam91a1, Fam98a, Fam98b, Fam98c, Fan1, Fanca, Fancb, Fancc, Fancd2, Fancf, Fancg, Fanci, Fancl, Fancm, Fank1, Fap, Far1, Farp2, Fars2,
Farsa, Farsb, Fas, Fasl, Fasn, Fastk, Fastkd1, Fastkd2, Fastkd3, Fastkd5, Fat1, Fate1, Fau, Faxdc2, Fbf1, Fbh1, Fbl, Fblim1, Fbll1, Fbln1, Fbn1, Fbp2, Fbrsl1, Fbxl12, Fbxl13,
Fbxl14, Fbxl15, Fbxl16, Fbxl17, Fbxl18, Fbxl19, Fbxl2, Fbxl20, Fbxl3, Fbxl4, Fbxl5, Fbxl6, Fbxl8, Fbxl9, Fbxo10, Fbxo11, Fbxo17, Fbxo2, Fbxo21, Fbxo22, Fbxo24, Fbxo25, Fbxo27, Fbxo28, Fbxo3,
Fbxo30, Fbxo31, Fbxo32, Fbxo33, Fbxo34, Fbxo36, Fbxo38, Fbxo4, Fbxo40, Fbxo42, Fbxo44, Fbxo45, Fbxo46, Fbxo47, Fbxo48, Fbxo5, Fbxo6, Fbxo7, Fbxo8, Fbxo9, Fbxw10, Fbxw11, Fbxw17, Fbxw2, Fbxw4,
Fbxw5, Fbxw7, Fbxw8, Fbxw9, Fcer1a, Fcer1g, Fcf1, Fcgbp, Fcgr1, Fcgr2b, Fcgr3, Fcgr4, Fcgrt, Fcho1, Fcho2, Fchsd1, Fchsd2, Fcmr, Fcnb, Fcor, Fcrl1, Fcrl2, Fcrl5, Fcrla, Fcrlb,
Fdft1, Fdps, Fdx2, Fdxacb1, Fdxr, Fech, Fem1a, Fem1b, Fem1c, Fen1, Fer, Fer1l6, Ferd3l, Fermt3, Ferry3, Fes, Fetub, Fez1, Fez2, Fezf1, Ffar2, Ffar4, Fgd2, Fgd3, Fgd4,
Fgd5, Fgd6, Fgf1, Fgf13, Fgf15, Fgf17, Fgf2, Fgf22, Fgf9, Fgfbp3, Fgfr1, Fgfr1op2, Fgfr2, Fgfr3, Fgfr4, Fgfrl1, Fggy, Fgl2, Fgr, Fh1, Fhad1, Fhdc1, Fhip1b, Fhip2a, Fhit,
Fhl3, Fhl4, Fhod1, Fibp, Ficd, Fig4, Fignl1, Filip1, Filip1l, Fip1l1, Fis1, Fitm2, Fiz1, Fkbp10, Fkbp11, Fkbp14, Fkbp15, Fkbp1a, Fkbp2, Fkbp3, Fkbp4, Fkbp5, Fkbp7, Fkbp8, Fkbp9,
Fkbpl, Fkrp, Fktn, Flacc1, Flad1, Flcn, Fli1, Flii, Flna, Flnb, Flot1, Flot2, Flrt2, Flrt3, Flt1, Flt3, Flt3l, Flt4, Flvcr1, Flywch1, Fmc1, Fmn1, Fmn2, Fmnl1, Fmnl3,
Fmo1, Fmo3, Fmo5, Fmod, Fmr1, Fn1, Fn3krp, Fnbp1, Fnbp1l, Fnbp4, Fndc11, Fndc3a, Fndc3b, Fndc7, Fnip1, Fnip2, Fnta, Fntb, Focad, Folr1, Fos, Fosb, Fosl1, Fosl2, Foxa1,
Foxa3, Foxb1, Foxb2, Foxc1, Foxd2, Foxd4, Foxf1, Foxi3, Foxj2, Foxj3, Foxk1, Foxk2, Foxm1, Foxn2, Foxn3, Foxo1, Foxo3, Foxo4, Foxp1, Foxq1, Foxred1, Foxred2, Foxs1, Fpgs, Fpgt,
Fpr1, Fpr2, Fpr3, Fra10ac1, Frat1, Frat2, Frem1, Frem2, Frg1, Frg2f1, Frk, Frmd4a, Frmd4b, Frmd5, Frmd6, Frmd8, Frmpd1, Frrs1, Frs2, Frs3, Fry, Fryl, Fsbp, Fscn1, Fscn2,
Fstl1, Fstl3, Ftdc1, Fth1, Ftl1, Fto, Ftsj3, Fubp1, Fubp3, Fuca1, Fuca2, Fundc1, Fundc2, Fuom, Furin, Fus, Fut10, Fut4, Fut7, Fut8, Fuz, Fv1, Fxn, Fxr1, Fxr2,
Fxyd5, Fxyd6, Fyb1, Fyb2, Fyco1, Fyn, Fyttd1, Fzd1, Fzd10, Fzd2, Fzd3, Fzd6, Fzd7, Fzd8, Fzr1, G2e3, G3bp1, G3bp2, G430095P16Rik, G6pc3, G6pdx, Gaa, Gab1, Gab3, Gabarap,
Gabarapl1, Gabarapl2, Gabbr1, Gabpa, Gabpb1, Gabpb2, Gabrb3, Gad1, Gadd45a, Gadd45b, Gadd45g, Gadd45gip1, Gak, Gal3st4, Galc, Gale, Galk1, Galk2, Galm, Galns, Galnt1, Galnt10, Galnt11, Galnt18, Galnt2,
Galnt3, Galnt4, Galnt7, Galnt9, Galr3, Galt, Gamt, Gan, Ganab, Ganc, Gapdh, Gapt, Gapvd1, Gar1, Garem1, Garin1b, Garin3, Garin4, Garin5a, Garnl3, Garre1, Gars1, Gart, Gas2, Gas2l1,
Gas2l3, Gas7, Gask1b, Gata1, Gata2, Gata3, Gata3un, Gata5, Gatad1, Gatad2a, Gatad2b, Gatb, Gatc, Gatd1, Gatd3a, Gatm, Gba1, Gba2, Gbe1, Gbf1, Gbgt1, Gbp10, Gbp11, Gbp2, Gbp2b,
Gbp4, Gbp5, Gbp6, Gbp7, Gbp8, Gbp9, Gca, Gcat, Gcc1, Gcc2, Gcdh, Gcfc2, Gch1, Gchfr, Gckr, Gclc, Gclm, Gcm2, Gcn1, Gcnt1, Gcnt2, Gcsam, Gcsh, Gda, Gdap2,
Gde1, Gdf5, Gdf9, Gdi1, Gdi2, Gdnf, Gdpd1, Gdpd2, Gdpd3, Gdpd5, Gdpgp1, Gem, Gemin2, Gemin4, Gemin5, Gemin6, Gemin7, Gemin8, Gen1, Get1, Get3, Get4, Gfap, Gfi1b, Gfm1,
Gfm2, Gfod1, Gfod2, Gfpt1, Gfpt2, Gfus, Gga1, Gga3, Ggct, Ggcx, Ggh, Ggn, Ggnbp1, Ggnbp2, Ggps1, Ggt1, Ggt5, Ggt7, Ggta1, Gh, Ghdc, Ghitm, Ghr, Ghrh, Gid4,
Gid8, Gigyf2, Gimap1, Gimap5, Gimap6, Gimap7, Gimap8, Gin1, Ginm1, Gins1, Gins2, Gins3, Gins4, Gipc1, Gipc2, Git1, Git2, Gja5, Gjb6, Gjc1, Gjd2, Gje1, Gk, Gk5, Gla,
Glb1, Glb1l, Glcci1, Glce, Gle1, Glg1, Glipr1, Glipr2, Glis2, Glmn, Glmp, Glo1, Glod4, Glra1, Glrp1, Glrx, Glrx2, Glrx3, Glrx5, Gls, Glt1d1, Glt28d2, Glt6d2, Glt8d1, Glt8d2,
Gltp, Glud1, Glul, Glyatl3, Glyctk, Glyr1, Gm10032, Gm10160, Gm10203, Gm10234, Gm10382, Gm10384, Gm10392, Gm10428, Gm10447, Gm10521, Gm10642, Gm10643, Gm10644, Gm10684, Gm10699, Gm10715, Gm10717, Gm10718, Gm10719,
Gm10720, Gm10721, Gm10722, Gm10800, Gm10840, Gm10912, Gm10941, Gm10959, Gm10961, Gm10964, Gm11060, Gm11146, Gm11168, Gm11172, Gm11175, Gm11627, Gm11939, Gm11983, Gm12185, Gm12258, Gm12353, Gm12695, Gm128, Gm13030, Gm13889,
Gm14325, Gm14496, Gm14548, Gm15557, Gm16181, Gm16253, Gm17019, Gm17268, Gm17374, Gm17416, Gm17455, Gm17490, Gm17535, Gm17662, Gm19345, Gm19426, Gm19684, Gm20390, Gm20403, Gm20422, Gm20431, Gm20441, Gm20449, Gm20458, Gm20479,
Gm20489, Gm20503, Gm20517, Gm20518, Gm20521, Gm20537, Gm20547, Gm20661, Gm20695, Gm20696, Gm20708, Gm20715, Gm21738, Gm2174, Gm21974, Gm21981, Gm21985, Gm21992, Gm266, Gm26620, Gm26741, Gm26920, Gm26938, Gm26965, Gm27021,
Gm27027, Gm27029, Gm28036, Gm28041, Gm28042, Gm28043, Gm28044, Gm28047, Gm28051, Gm28053, Gm28305, Gm28308, Gm28557, Gm28778, Gm28845, Gm29094, Gm29133, Gm29394, Gm29427, Gm29609, Gm2a, Gm3086, Gm3336, Gm3604, Gm3625,
Gm37240, Gm37389, Gm37988, Gm38119, Gm42669, Gm42674, Gm42688, Gm42791, Gm42878, Gm42957, Gm43302, Gm43552, Gm43720, Gm43738, Gm44503, Gm4841, Gm4847, Gm4861, Gm49342, Gm49486, Gm5111, Gm5113, Gm5134, Gm5141, Gm5150,
Gm527, Gm5431, Gm5444, Gm5447, Gm5464, Gm5468, Gm5475, Gm5600, Gm5617, Gm5627, Gm6034, Gm6658, Gm6899, Gm7008, Gm826, Gm8369, Gm8439, Gm973, Gm9776, Gm9903, Gm9922, Gm9936, Gm9949, Gm9955, Gm9958,
Gm9961, Gm9978, Gmcl1, Gmds, Gmeb1, Gmeb2, Gmfb, Gmfg, Gmip, Gmnc, Gmnn, Gmppa, Gmppb, Gmpr, Gmpr2, Gmps, Gna11, Gna12, Gna13, Gna15, Gnai2, Gnai3, Gnal, Gnao1, Gnaq,
Gnas, Gnat1, Gnat2, Gnb1, Gnb1l, Gnb2, Gne, Gng10, Gng12, Gng2, Gng5, Gng7, Gng8, Gngt2, Gnl1, Gnl2, Gnl3, Gnl3l, Gnpat, Gnpda1, Gnpda2, Gnpnat1, Gnptab, Gnptg, Gnrh1,
Gns, Golga1, Golga2, Golga3, Golga4, Golga5, Golga7, Golgb1, Golim4, Golm1, Golm2, Golph3, Golph3l, Golt1b, Gon7, Gopc, Gorab, Gorasp1, Gorasp2, Gosr1, Gosr2, Got1, Got2, Gp2, Gpaa1,
Gpalpp1, Gpank1, Gpat3, Gpat4, Gpatch1, Gpatch11, Gpatch2, Gpatch2l, Gpatch3, Gpatch4, Gpatch8, Gpbp1, Gpbp1l1, Gpc2, Gpc4, Gpc5, Gpcpd1, Gpd1l, Gpd2, Gphn, Gphr, Gpi1, Gpihbp1, Gpkow, Gpn1,
Gpn2, Gpn3, Gpnmb, Gpr107, Gpr108, Gpr132, Gpr137, Gpr137c, Gpr141, Gpr141b, Gpr146, Gpr149, Gpr155, Gpr156, Gpr157, Gpr160, Gpr162, Gpr171, Gpr176, Gpr18, Gpr180, Gpr183, Gpr19, Gpr3, Gpr31,
Gpr33, Gpr34, Gpr35, Gpr55, Gpr63, Gpr65, Gpr68, Gpr75, Gpr84, Gpr85, Gpr87, Gprasp1, Gprasp3, Gprc5a, Gprc5b, Gprc5c, Gprin1, Gprin3, Gps2, Gpsm1, Gpsm2, Gpsm3, Gpt2, Gpx1, Gpx4,
Gpx6, Gpx7, Gpx8, Gramd1a, Gramd1b, Gramd1c, Gramd2a, Gramd2b, Gramd4, Grap, Grap2, Grb10, Grb2, Grcc10, Greb1l, Grep1, Grhl1, Grhl2, Grhpr, Grid2ip, Grin1, Grin3a, Grina, Gripap1, Grk1,
Grk2, Grk3, Grk4, Grk5, Grk6, Grm1, Grm8, Grn, Grpel1, Grpel2, Grsf1, Grtp1, Grwd1, Grxcr1, Gsap, Gsdma2, Gsdmd, Gsdme, Gse1, Gsk3a, Gsk3b, Gskip, Gsn, Gspt1, Gsr,
Gss, Gsta2, Gsta3, Gsta4, Gstcd, Gstm1, Gstm3, Gstm4, Gstm5, Gsto1, Gsto2, Gstp1, Gstt1, Gstt2, Gstt3, Gstz1, Gtf2a1, Gtf2a2, Gtf2b, Gtf2e1, Gtf2e2, Gtf2f1, Gtf2f2, Gtf2h1, Gtf2h2,
Gtf2h3, Gtf2h4, Gtf2h5, Gtf2i, Gtf2ird2, Gtf3a, Gtf3c1, Gtf3c2, Gtf3c3, Gtf3c4, Gtf3c5, Gtf3c6, Gtpbp1, Gtpbp10, Gtpbp2, Gtpbp3, Gtpbp4, Gtpbp6, Gtpbp8, Gtse1, Gucd1, Gucy1a1, Guf1, Guk1, Gusb,
Gvin1, Gxylt1, Gyg1, Gykl1, Gypc, Gys1, Gzf1, Gzmc, Gzmm, H13, H1f1, H1f10, H1f2, H1f3, H1f4, H1f5, H1f7, H1f8, H2-Aa, H2-Ab1, H2-DMa, H2-DMb1, H2-DMb2, H2-Eb1, H2-Eb2,
H2-K1, H2-M10.2, H2-M3, H2-Oa, H2-Ob, H2-Q10, H2-Q4, H2-Q6, H2-Q7, H2-T10, H2-T22, H2-T23, H2-T24, H2-T3, H2-T5, H2ab1, H2ac10, H2ac11, H2ac12, H2ac13, H2ac15, H2ac18, H2ac20, H2ac21, H2ac22,
H2ac23, H2ac25, H2ac4, H2ac6, H2ac7, H2ac8, H2ax, H2az1, H2az2, H2bc12, H2bc14, H2bc18, H2bc21, H2bc22, H2bc27, H2bc3, H2bc4, H2bc7, H2bc9, H3-3a, H3c1, H3c2, H4c1, H60b, H6pd,
Haao, Habp4, Hacd2, Hacd3, Hacd4, Hace1, Hacl1, Hacl2, Hadha, Hadhb, Hagh, Haghl, Hal, Hap1, Hapln2, Harbi1, Hars1, Hars2, Haspin, Hat1, Haus1, Haus2, Haus3, Haus4, Haus5,
Haus6, Haus7, Haus8, Havcr1, Havcr2, Hax1, Hbb-bh1, Hbegf, Hbp1, Hbs1l, Hc, Hcar2, Hcfc1, Hcfc1r1, Hcfc2, Hck, Hcls1, Hcrtr1, Hcst, Hdac1, Hdac10, Hdac11, Hdac4, Hdac5, Hdac6,
Hdac7, Hdac8, Hdac9, Hdc, Hddc2, Hddc3, Hdgf, Hdgfl2, Hdgfl3, Hdhd2, Hdhd3, Hdhd5, Hdlbp, Hdx, Heatr1, Heatr5a, Heatr5b, Heatr6, Hebp2, Heca, Hectd1, Hectd2, Hectd3, Hectd4, Hecw2,
Heg1, Helb, Hells, Helq, Helt, Helz, Helz2, Hemgn, Hemk1, Hemk2, Hepacam2, Herc1, Herc2, Herc3, Herc4, Herc6, Herpud1, Herpud2, Hes1, Hes2, Hes6, Hes7, Hexa, Hexb, Hexd,
Hexim1, Hexim2, Hey2, Hfe, Hfm1, Hgf, Hgfac, Hgh1, Hgs, Hgsnat, Hhat, Hhex, Hhip, Hibadh, Hibch, Hic2, Hid1, Hif1a, Hif1an, Hif3a, Higd1a, Higd1b, Higd2a, Hikeshi, Hilpda,
Hinfp, Hint1, Hint2, Hint3, Hip1, Hip1r, Hipk1, Hipk2, Hipk3, Hira, Hirip3, Hist1h2ap, Hivep1, Hivep2, Hivep3, Hjurp, Hk1, Hk2, Hk3, Hlcs, Hlf, Hltf, Hlx, Hmbox1, Hmbs,
Hmces, Hmcn1, Hmcn2, Hmg20a, Hmg20b, Hmga1, Hmgb1, Hmgb2, Hmgb3, Hmgcl, Hmgcr, Hmgcs1, Hmgn1, Hmgn2, Hmgn3, Hmgn5, Hmgxb3, Hmgxb4, Hmox1, Hmox2, Hmx3, Hnmt, Hnrnpa0, Hnrnpa1, Hnrnpa2b1,
Hnrnpa3, Hnrnpab, Hnrnpc, Hnrnpd, Hnrnpdl, Hnrnpf, Hnrnph1, Hnrnph2, Hnrnph3, Hnrnpk, Hnrnpl, Hnrnpll, Hnrnpm, Hnrnpr, Hnrnpu, Hnrnpul1, Hnrnpul2, Hoga1, Homer1, Homer2, Homer3, Homez, Hook1, Hook2, Hook3,
Hopx, Hormad1, Hoxa1, Hoxa10, Hoxa3, Hoxa4, Hoxa7, Hoxa9, Hoxb2, Hoxb4, Hoxb6, Hoxb7, Hoxb8, Hoxc10, Hoxc13, Hoxc4, Hoxc8, Hoxd3, Hoxd8, Hp1bp3, Hpca, Hpcal1, Hpdl, Hpf1, Hpgd,
Hpgds, Hpn, Hprt1, Hps1, Hps3, Hps4, Hps5, Hps6, Hpse, Hr, Hras, Hrh1, Hrh2, Hrh3, Hrob, Hs1bp3, Hs2st1, Hs3st1, Hs3st3b1, Hs6st1, Hsbp1, Hscb, Hsd11b1, Hsd11b2, Hsd17b10,
Hsd17b11, Hsd17b12, Hsd17b14, Hsd17b3, Hsd17b4, Hsd17b7, Hsd17b8, Hsd3b4, Hsd3b5, Hsd3b7, Hsdl1, Hsdl2, Hsf1, Hsf2, Hsf2bp, Hsf4, Hsf5, Hsh2d, Hsp90aa1, Hsp90ab1, Hsp90b1, Hspa13, Hspa14, Hspa1a, Hspa1b,
Hspa1l, Hspa2, Hspa4, Hspa4l, Hspa5, Hspa8, Hspa9, Hspb6, Hspb7, Hspb8, Hspb9, Hspbap1, Hspbp1, Hspd1, Hspe1, Hspg2, Hsph1, Htr1a, Htr2b, Htr3b, Htr4, Htr7, Htra1, Htra2, Htra4,
Hus1, Hus1b, Huwe1, Hvcn1, Hyal1, Hyal2, Hyal3, Hyal5, Hycc1, Hycc2, Hyi, Hyls1, Hyou1, Hypk, Iah1, Iars1, Iars2, Iba57, Ibtk, Ica1, Ica1l, Icam1, Icam2, Icam5, Ice1,
Ice2, Icmt, Icos, Icosl, Id1, Id2, Id3, Ide, Idh1, Idh2, Idh3a, Idh3b, Idh3g, Idi1, Idnk, Ido1, Ido2, Ids, Idua, Ier2, Ier3, Ier3ip1, Ier5, Ier5l, Iffo1,
Iffo2, Ifi202b, Ifi203, Ifi204, Ifi205, Ifi206, Ifi207, Ifi208, Ifi209, Ifi211, Ifi213, Ifi214, Ifi27, Ifi27l2a, Ifi30, Ifi35, Ifi44, Ifi47, Ifih1, Ifit1, Ifit1bl1, Ifit1bl2, Ifit2, Ifit3, Ifit3b,
Ifitm2, Ifitm3, Ifitm6, Ifitm7, Ifna1, Ifna11, Ifna14, Ifna15, Ifna2, Ifna4, Ifna5, Ifna9, Ifnar1, Ifnar2, Ifnb1, Ifng, Ifngr1, Ifngr2, Ifnl2, Ifnlr1, Ifrd1, Ifrd2, Ift122, Ift140, Ift172,
Ift20, Ift22, Ift25, Ift27, Ift38, Ift46, Ift52, Ift54, Ift56, Ift57, Ift70a1, Ift70a2, Ift70b, Ift74, Ift80, Ift81, Ift88, Iftap, Igbp1, Igbp1b, Igf1, Igf1r, Igf2, Igf2bp1, Igf2bp3,
Igf2r, Igfbp4, Igfbp7, Ighd, Ighg1, Ighj1, Ighj2, Ighmbp2, Ighv1-24, Ighv1-62-1, Ighv1-64, Ighv1-67, Ighv3-4, Ighv5-15, Ighv5-2, Ighv5-4, Ighv6-6, Ighv7-4, Ighv8-12, Igkc, Igkv1-135, Igkv1-88, Igkv10-95, Igkv10-96, Igkv14-100,
Igkv14-130, Igkv2-137, Igkv3-2, Igkv4-63, Igkv4-69, Igkv6-25, Igkv8-30, Iglc1, Iglc2, Iglj2, Iglj3, Iglj3p, Iglv3, Igsf6, Igsf8, Igsf9, Igtp, Iigp1, Iigp1c, Ik, Ikbip, Ikbkb, Ikbke, Ikbkg, Ikzf2,
Ikzf3, Ikzf5, Il10, Il10ra, Il10rb, Il12a, Il12b, Il12rb1, Il12rb2, Il13ra1, Il15, Il15ra, Il16, Il17d, Il17f, Il17ra, Il17rc, Il18rap, Il1a, Il1b, Il1f10, Il1r1, Il1r2, Il1rap, Il1rl1,
Il1rl2, Il1rn, Il20ra, Il21r, Il22b, Il23a, Il23r, Il27, Il2ra, Il2rb, Il2rg, Il33, Il36rn, Il3ra, Il4, Il4i1, Il4ra, Il6, Il6ra, Il6st, Il7, Il7r, Ildr1, Ilf2, Ilf3,
Ilk, Ilkap, Ilrun, Immp1l, Immp2l, Immt, Imp3, Imp4, Impa1, Impa2, Impact, Impdh1, Impdh2, Ina, Inafm1, Inafm2, Inava, Inca1, Incenp, Inf2, Ing1, Ing2, Ing3, Ing4, Ing5,
Inhba, Inhbc, Inhbe, Inhca, Inip, Inka1, Inka2, Ino80, Ino80b, Ino80c, Ino80d, Ino80e, Inpp1, Inpp4a, Inpp4b, Inpp5a, Inpp5b, Inpp5d, Inpp5e, Inpp5f, Inpp5k, Insc, Insig1, Insig2, Insr,
Ints1, Ints10, Ints11, Ints12, Ints13, Ints14, Ints2, Ints3, Ints4, Ints5, Ints6, Ints6l, Ints7, Ints8, Ints9, Intu, Invs, Ip6k1, Ip6k2, Ipcef1, Ipmk, Ipo11, Ipo13, Ipo4, Ipo5,
Ipo7, Ipo8, Ipo9, Ipp, Ippk, Iqank1, Iqcb1, Iqcc, Iqce, Iqcg, Iqch, Iqck, Iqgap1, Iqgap2, Iqgap3, Iqsec1, Irag2, Irak1, Irak1bp1, Irak2, Irak3, Irak4, Ireb2, Irf1, Irf2,
Irf2bp1, Irf2bp2, Irf2bpl, Irf3, Irf4, Irf5, Irf7, Irf8, Irf9, Irgc, Irgm1, Irgm2, Irgq, Irs2, Irx1, Irx2, Isca1, Isca2, Iscu, Isg15, Isg20, Isg20l2, Isl1, Isl2, Islr,
Islr2, Isoc1, Isoc2a, Isoc2b, Ist1, Isy1, Isyna1, Itch, Itfg1, Itfg2, Itga1, Itga10, Itga2b, Itga4, Itga5, Itga6, Itga7, Itga8, Itga9, Itgad, Itgae, Itgal, Itgam, Itgav, Itgax,
Itgb1, Itgb1bp1, Itgb1bp2, Itgb2, Itgb2l, Itgb3, Itgb3bp, Itgb4, Itgb5, Itgb6, Itgb7, Itgb8, Itih1, Itih3, Itm2a, Itm2b, Itm2c, Itpa, Itpk1, Itpka, Itpkb, Itpkc, Itpr1, Itpr2, Itpr3,
Itprid2, Itprip, Itpripl1, Itpripl2, Itsn1, Itsn2, Ivd, Ivns1abp, Iws1, Izumo4, Jade1, Jade2, Jade3, Jag1, Jagn1, Jak1, Jak2, Jak3, Jakmip1, Jakmip3, Jaml, Jarid2, Jazf1, Jcad, Jchain,
Jdp2, Jkamp, Jmjd1c, Jmjd4, Jmjd6, Jmjd7, Jmjd8, Jmy, Josd1, Josd2, Jph4, Jpt1, Jpt2, Jrk, Jrkl, Jtb, Jun, Junb, Jup, Kalrn, Kansl1, Kansl1l, Kansl2, Kansl3, Kantr,
Kap, Kars1, Kat14, Kat2a, Kat2b, Kat5, Kat6a, Kat6b, Kat7, Kat8, Katna1, Katnal1, Katnal2, Katnb1, Katnbl1, Katnip, Kazald1, Kazn, Kbtbd11, Kbtbd2, Kbtbd3, Kbtbd4, Kbtbd6, Kbtbd7, Kbtbd8,
Kcna2, Kcna3, Kcnab1, Kcnab2, Kcnab3, Kcnb1, Kcnb2, Kcnc3, Kcnc4, Kcnd3, Kcne3, Kcng4, Kcnh3, Kcnh4, Kcnh8, Kcnip2, Kcnj1, Kcnj15, Kcnj2, Kcnj6, Kcnk12, Kcnk13, Kcnk5, Kcnk6, Kcnmb2,
Kcnn2, Kcnn4, Kcnq1, Kcnq3, Kcnq5, Kcnrg, Kcp, Kctd10, Kctd11, Kctd12, Kctd12b, Kctd13, Kctd17, Kctd18, Kctd19, Kctd2, Kctd20, Kctd21, Kctd3, Kctd5, Kctd6, Kctd7, Kctd9, Kdelr1, Kdelr2,
Kdelr3, Kdg4, Kdm1a, Kdm1b, Kdm2b, Kdm3a, Kdm3b, Kdm4a, Kdm4b, Kdm4c, Kdm4d, Kdm5a, Kdm5b, Kdm5c, Kdm5d, Kdm6a, Kdm7a, Kdm8, Kdr, Kdsr, Keap1, Kera, Khdc1b, Khdc4, Khdrbs1,
Khk, Khnyn, Khsrp, Kiaa0100, Kiaa0895, Kiaa1522, Kidins220, Kif11, Kif13a, Kif13b, Kif14, Kif15, Kif16b, Kif17, Kif18a, Kif18b, Kif19a, Kif1a, Kif1b, Kif1c, Kif20a, Kif20b, Kif21b, Kif22, Kif23,
Kif26a, Kif28, Kif2a, Kif2c, Kif3a, Kif3b, Kif3c, Kif5b, Kif5c, Kif7, Kif9, Kifap3, Kifbp, Kifc1, Kifc2, Kifc5b, Kin, Kirrel2, Kirrel3, Kiss1r, Kit, Kiz, Klc1, Klc2, Klc4,
Klf10, Klf11, Klf13, Klf16, Klf2, Klf3, Klf4, Klf7, Klf9, Klhdc1, Klhdc10, Klhdc2, Klhdc3, Klhdc4, Klhdc8b, Klhdc9, Klhl10, Klhl11, Klhl12, Klhl13, Klhl15, Klhl17, Klhl18, Klhl2, Klhl20,
Klhl21, Klhl22, Klhl23, Klhl24, Klhl25, Klhl26, Klhl28, Klhl3, Klhl32, Klhl33, Klhl35, Klhl36, Klhl42, Klhl6, Klhl7, Klhl8, Klhl9, Klk1, Klk15, Klk1b11, Klk1b16, Klk1b27, Klk1b5, Klk1b9, Klra1,
Klra17, Klra2, Klra3, Klra5, Klrb1a, Klrb1b, Klrb1c, Klrb1f, Klrd1, Klre1, Klri1, Klri2, Klrk1, Kmo, Kmt2a, Kmt2b, Kmt2d, Kmt2e, Kmt5a, Kmt5b, Kmt5c, Knl1, Knop1, Knstrn, Kntc1,
Kpna1, Kpna2, Kpna3, Kpna4, Kpna6, Kpna7, Kpnb1, Kptn, Krabd3, Kras, Krcc1, Kremen1, Kri1, Krit1, Krr1, Krt10, Krt13, Krt222, Krt39, Krt42, Krt77, Krt86, Krt87, Krt90, Krtap10-25,
Krtap10-26, Krtap10-29, Krtap12-21, Krtap13-1, Krtap20-2, Krtap20-23, Krtap29-1, Krtap31-3, Krtap4-24, Krtap5-4, Krtap7-1, Krtcap2, Ksr1, Kti12, Ktn1, Kxd1, Ky, Kyat1, Kyat3, Kynu, L1td1, L2hgdh, L3hypdh, L3mbtl2, L3mbtl3,
Lacc1, Lactb, Lactb2, Lactbl1, Lair1, Lama3, Lama4, Lamb1, Lamb3, Lamp1, Lamp2, Lamtor1, Lamtor2, Lamtor3, Lamtor4, Lamtor5, Lancl1, Lancl2, Lap3, Laptm4a, Laptm4b, Laptm5, Large1, Large2, Larp1,
Larp1b, Larp4, Larp4b, Larp7, Lars1, Lars2, Las1l, Lasp1, Lat2, Lats1, Lats2, Lax1, Layn, Lbh, Lbhd1, Lbhd2, Lbp, Lbr, Lca5, Lca5l, Lce3a, Lce3d, Lce3e, Lck, Lclat1,
Lcmt1, Lcmt2, Lcn2, Lcn5, Lcn6, Lcn9, Lcor, Lcorl, Lcp1, Lcp2, Ldaf1, Ldah, Ldb1, Ldb2, Ldha, Ldhb, Ldlr, Ldlrad3, Ldlrad4, Ldlrap1, Leap2, Lect2, Lef1, Lefty1, Lekr1,
Lemd2, Lemd3, Leng1, Leng8, Leo1, Leprot, Leprotl1, Letm1, Letm2, Letmd1, Lfng, Lgals1, Lgals3, Lgals3bp, Lgals8, Lgals9, Lgi3, Lgi4, Lgmn, Lgr6, Lgsn, Lhfpl2, Lhfpl6, Lhpp, Lhx1,
Lhx2, Lhx3, Lhx6, Lhx8, Lhx9, Lias, Lif, Lifr, Lig1, Lig4, Lilra6, Lilrb4a, Lilrb4b, Lim2, Lima1, Limch1, Limd2, Limk1, Limk2, Lims1, Lin37, Lin52, Lin54, Lin7c, Lin9,
Lingo1, Lingo4, Lins1, Lipa, Lipe, Lipg, Lipk, Lipn, Lipt1, Lipt2, Litaf, Litafd, Lix1, Lix1l, Llgl1, Llgl2, Llph, Lman1, Lman1l, Lman2, Lman2l, Lmbr1, Lmbr1l, Lmbrd1, Lmbrd2,
Lmf1, Lmf2, Lmln, Lmna, Lmnb1, Lmnb2, Lmntd1, Lmntd2, Lmo1, Lmo2, Lmo3, Lmo4, Lmo7, Lmod1, Lmod3, Lmtk2, Lnpep, Lnpk, Lnx1, Lnx2, Lonp1, Lonp2, Lonrf1, Lonrf3, Lox,
Loxhd1, Loxl3, Lpar1, Lpar3, Lpar4, Lpar5, Lpar6, Lpcat1, Lpcat2, Lpcat3, Lpcat4, Lpin2, Lpin3, Lpl, Lpp, Lpxn, Lratd2, Lrba, Lrch1, Lrch2, Lrch3, Lrch4, Lrfn2, Lrguk, Lrif1,
Lrig1, Lrig2, Lrit1, Lrmda, Lrp1, Lrp10, Lrp11, Lrp12, Lrp1b, Lrp2bp, Lrp4, Lrp5, Lrp6, Lrpap1, Lrpprc, Lrr1, Lrrc1, Lrrc14, Lrrc18, Lrrc2, Lrrc20, Lrrc24, Lrrc25, Lrrc27, Lrrc28,
Lrrc31, Lrrc39, Lrrc40, Lrrc41, Lrrc42, Lrrc45, Lrrc46, Lrrc47, Lrrc49, Lrrc51, Lrrc56, Lrrc57, Lrrc59, Lrrc61, Lrrc63, Lrrc66, Lrrc73, Lrrc74b, Lrrc75a, Lrrc8a, Lrrc8b, Lrrc8c, Lrrc8d, Lrrcc1, Lrrfip1,
Lrrfip2, Lrriq3, Lrrk1, Lrrk2, Lrrn4cl, Lrsam1, Lrwd1, Lsg1, Lsm1, Lsm10, Lsm11, Lsm12, Lsm14a, Lsm14b, Lsm2, Lsm3, Lsm4, Lsm5, Lsm6, Lsm8, Lsmem1, Lsp1, Lsr, Lss, Lst1,
Lta4h, Ltb, Ltb4r1, Ltbp1, Ltbp2, Ltbr, Ltc4s, Ltf, Ltk, Ltn1, LTO1, Ltv1, Luc7l, Luc7l2, Luc7l3, Lurap1l, Luzp1, Ly6c2, Ly6e, Ly6g, Ly6g2, Ly6g6c, Ly6g6d, Ly6g6g, Ly75,
Ly86, Ly9, Ly96, Lyar, Lyl1, Lyn, Lypla1, Lypla2, Lyrm1, Lyrm2, Lyrm4, Lyrm7, Lyrm9, Lyset, Lysmd1, Lysmd3, Lysmd4, Lyst, Lyve1, Lyz1, Lyz2, Lyzl4, Lzic, Lztfl1, Lztr1,
Lzts2, M6pr, Mab21l3, Macf1, Macir, Maco1, Macrod2, Macroh2a1, Mad1l1, Mad2l1, Mad2l1bp, Mad2l2, Madd, Maea, Maf, Maf1, Mafa, Mafb, Maff, Mafg, Mafk, Mageb16, Mageb3, Maged1, Maged2,
Mageh1, Magi1, Magi2, Magi3, Magoh, Magohb, Magt1, Maip1, Mak, Mak16, Malsu1, Malt1, Mamdc4, Maml1, Maml2, Maml3, Mamstr, Man1a, Man1a2, Man1b1, Man1c1, Man2a1, Man2a2, Man2b1, Man2b2,
Man2c1, Manba, Manbal, Manea, Manf, Mansc1, Maoa, Map10, Map1lc3a, Map1lc3b, Map1s, Map2, Map2k1, Map2k2, Map2k3, Map2k4, Map2k5, Map2k6, Map2k7, Map3k1, Map3k10, Map3k11, Map3k12, Map3k13, Map3k14,
Map3k15, Map3k2, Map3k20, Map3k3, Map3k4, Map3k5, Map3k6, Map3k7, Map3k8, Map3k9, Map4, Map4k1, Map4k2, Map4k4, Map4k5, Map7d1, Map9, Mapda, Mapk1, Mapk11, Mapk12, Mapk13, Mapk14, Mapk1ip1, Mapk1ip1l,
Mapk3, Mapk6, Mapk7, Mapk8, Mapk8ip2, Mapk8ip3, Mapk9, Mapkap1, Mapkapk2, Mapkapk3, Mapkapk5, Mapkbp1, Mapre1, Mapre2, Mapre3, Mapt, Marchf1, Marchf10, Marchf2, Marchf3, Marchf5, Marchf6, Marchf7, Marchf8, Marchf9,
Marcks, Marcksl1, Marco, Marf1, Mark2, Mark3, Mars1, Mars2, Marveld1, Marveld2, Mas1, Maskbp3, Mast1, Mast2, Mast3, Mast4, Mastl, Mat1a, Mat2a, Mat2b, Matcap1, Matk, Matn3, Matr3, Mau2,
Mavs, Max, Mbd2, Mbd3, Mbd4, Mbd5, Mbd6, Mbip, Mblac1, Mblac2, Mbnl1, Mbnl2, Mboat1, Mboat4, Mboat7, Mbp, Mbtd1, Mbtps1, Mbtps2, Mc1r, Mcat, Mccc1, Mccc2, Mcee, Mcemp1,
Mcf2, Mcf2l, Mcfd2, Mcl1, Mcm10, Mcm2, Mcm3, Mcm3ap, Mcm4, Mcm6, Mcm7, Mcm8, Mcmbp, Mcmdc2, Mcoln1, Mcoln2, Mcoln3, Mcph1, Mcrip1, Mcrip2, Mcrs1, Mctp1, Mcts1, Mcu, Mcub,
Mcur1, Mdc1, Mdfic, Mdga2, Mdh1, Mdh1b, Mdh2, Mdm2, Mdm4, Mdn1, Mdp1, Me1, Me2, Mea1, Meaf6, Meak7, Mecom, Mecr, Med1, Med10, Med12, Med13, Med13l, Med14, Med15,
Med16, Med17, Med18, Med19, Med20, Med21, Med22, Med24, Med26, Med27, Med28, Med29, Med30, Med31, Med4, Med6, Med7, Med8, Med9, Medag, Mef2a, Mef2c, Mef2d, Mefv, Megf10,
Megf11, Megf6, Megf8, Megf9, Meig1, Meiob, Meis1, Meis3, Melk, Meltf, Memo1, Men1, Mep1a, Mepce, Mepe, Mertk, Mesd, Met, Metap1, Metap1d, Metap2, Metrnl, Mettl1, Mettl13, Mettl14,
Mettl15, Mettl16, Mettl17, Mettl18, Mettl2, Mettl21a, Mettl21c, Mettl22, Mettl23, Mettl25, Mettl25b, Mettl26, Mettl28, Mettl3, Mettl4, Mettl5, Mettl6, Mettl8, Mettl9, Mex3a, Mex3b, Mex3c, Mex3d, Mfap1a, Mfap1b,
Mfap3, Mfap3l, Mff, Mfge8, Mfhas1, Mfn1, Mfn2, Mfng, Mfsd1, Mfsd11, Mfsd12, Mfsd2a, Mfsd6, Mfsd6l, Mfsd8, Mga, Mgam, Mgat1, Mgat2, Mgat4a, Mgat4b, Mgat4c, Mgat4e, Mgat5, Mgat5b,
Mgl2, Mgme1, Mgmt, Mgrn1, Mgst1, Mgst2, Mgst3, Mia2, Mia3, Mib1, Mib2, Mical1, Micall1, Micos10, Micos13, Micu1, Micu2, Micu3, Mid1, Mid1ip1, Mideas, Midn, Mief1, Mief2, Mien1,
Mier1, Mier2, Mier3, Mif, Mif4gd, Miga1, Miga2, Miip, Mill2, Milr1, Mims1, Mims2, Mindy1, Mindy2, Mindy3, Mindy4, Mink1, Minpp1, Mios, Mipep, Mipol1, Mis12, Mis18a, Mis18bp1, Misfa,
Misp3, Mitd1, Mitf, Mix23, Mki67, Mkks, Mkln1, Mknk1, Mknk2, Mkrn1, Mkrn2, Mkrn2os, Mkrn3, Mks1, Mlec, Mlf2, Mlh1, Mlh3, Mlip, Mlkl, Mllt1, Mllt10, Mllt11, Mllt3, Mllt6,
Mlst8, Mlx, Mlxip, Mlycd, Mmaa, Mmab, Mmachc, Mmadhc, Mmd, Mmgt1, Mmgt2, Mmp10, Mmp11, Mmp12, Mmp13, Mmp17, Mmp19, Mmp1b, Mmp21, Mmp23, Mmp25, Mmp27, Mmp28, Mmp8, Mmp9
